Transcription factor: Smad6 (SMAD family member 6)
Species: Mus musculus
Database: TransmiR v3, ChIP-seq

Level 1: binding at a predicted promoter (3):
mmu-mir-203b mmu-mir-6236 mmu-mir-101c

Level 2: binding at a promoter supported by high-throughput data (1):
- mmu-mir-203
